Organism: Mus musculus
Source: Gene Ontology annotations
Aspect: biological process
Evidence codes: ISS sequence or structural similarity

Genes annotated directly (1):
- Fxyd1 (FXYD domain-containing ion transport regulator 1): involved in, ISS

GO term: negative regulation of protein glutathionylation
Any process that decreases the rate, frequency, or extent of protein glutathionylation. Protein glutathionylation is the protein modification process in which a glutathione molecule is added to a protein amino acid through a disulfide linkage.
Identifier: GO:0010734
Synonyms: negative regulation of protein amino acid glutathionylation
Parent terms: is a regulation of protein glutathionylation; is a negative regulation of protein modification process
Regulates: negatively regulates protein glutathionylation
